Transcription factor: ERF (ETS2 repressor factor)
Species: Homo sapiens
Database: ChEA3 tissue library, adipose
Content: genes co-expressed with the factor in samples of this tissue

Co-expressed genes (300):
ZDHHC8, ZNF865, SSBP4, ARHGDIA, PTBP1, CDC42EP1, FBRS, MTA1, TELO2, SF3A2, CACTIN, RAI1, RARA, RELA, TMEM259, ZNF598, NPDC1, LZTS2, MED25, CHERP, SCRIB, MLLT1, C1orf159, AXIN1, GNA11,
GAK, RAB11B, GATAD2A, BAHCC1, KHSRP, MAFK, TICAM1, ZC3H3, WIZ, RHOT2, INPP5E, TCF3, SETD1A, SYDE1, SLC75A1, ZBTB7A, STRN4, KIFC3, ATXN2L, COL18A1, TRIM47, CTBP1, DOT1L, CAPN15, MIB2,
UCKL1, ABHD17A, RBM42, HIC1, REXO1, UPF1, FLYWCH1, PRRC2A, LRFN4, IDUA, BTBD2, PPDPF, PIP5K1C, PIGQ, RABL6, CLCN7, RFNG, INTS1, LRCH4, CDC37, CSNK1G2, ZNF703, TRMT61A, SCAMP4, DVL1,
MAP3K10, UBALD1, TNK2, PPP2R3B, E4F1, SCAF1, HDAC10, NELFA, OSBPL5, ATG4B, BCAR1, PAK4, MED22, PHRF1, ARRDC1, SNAPC4, RALY, PITPNM2, ARF1, FBRSL1, SHKBP1, U2AF2, MAP3K11, MED15, LMF2,
ACD, GAS2L1, CIC, NR1H2, ZMIZ2, HGS, GSDMD, NDOR1, RFX1, ACTN4, TSC22D4, RNH1, DMWD, CHTF18, INPPL1, PIDD1, MAP1S, ULK1, CROCC, JUND, ARSA, BICRA, MRTFA, H1-10, CPSF1,
LTBP3, GNB2, ATP13A2, HOMER3, PLCB3, TSPAN4, TRABD, ARHGEF1, PACS2, RANBP3, TMEM184B, TLNRD1, GIT1, EHD1, DCAF15, GMEB2, FZR1, TOLLIP, RAVER1, ID1, PRR14, RP4-583P15.15, RAB11FIP3, CPTP, LRRC8A,
CENPB, MEN1, SEMA4C, GTPBP6, CYGB, CRIP2, SMTN, CSNK1E, EMD, UBE2J2, TBX2, CHMP1A, ORAI1, CRTC1, INF2, MAPK8IP3, CEP170B, BRD1, BAG6, VPS37B, PKN1, ZC3H18, INTS11, ARFGAP1, ATAD3B,
ZNF579, TGFB1I1, PTP4A3, SAMD4B, TYK2, IRF2BP1, CTDP1, RUSC2, LAMA5, DNM2, BCAM, ZNF503, GET4, RHBDF1, RNF208, RBM10, SIX5, MUS81, PKD1P6, ZNF768, MBD3, ZNF628, AGAP3, EXD3, METRNL,
LIME1, A4GALT, ARFRP1, RBCK1, SART1, SMPD4, PRR12, FHIP2B, ZNF358, AKAP17A, ANKRD11, CSNK1D, SPSB3, SIGIRR, PPP1R37, HSPB1, PARP10, C1QTNF12, ZGPAT, CPLX1, PPP1R12C, KIFC2, PPP1R18, PTPN23, EPHB4,
TBKBP1, SGTA, ARHGAP39, UBA1, PAXX, SGSH, EHBP1L1, ABCA2, CABIN1, TMUB1, HCFC1, TCF25, NHERF2, KIAA2013, FLII, BCL3, PNKP, HNRNPUL1, RABEP2, MINK1, ADM5, ZFTRAF1, EGFL7, FAAP20, ARHGEF17,
EPN1, TSC2, PFKL, ZNF213, LEMD2, MXRA8, AP3D1, PPP6R1, ASPSCR1, PKD1, GNAI2, SIRT6, KLHL17, NECTIN2, GRK2, DPP7, FAM43A, VWA1, MOSPD3, TAF6, KIF26A, CORO1B, TMEM204, ARHGAP33, NELFB,
LZTR1, EME2, WRAP73, MAP2K7, FRS3, STARD3, PELP1, ZNF296, RAB3IL1, NPEPL1, DHX34, SRRT, GIPC1, ADAT3, SLC38A10, NLGN2, CAPN10, TRIP6, ZC3H7B, BCL9L, TNRC18, MICALL2, PCNX3, KLF2, RIPOR1
